Organism: Schizosaccharomyces pombe
Source: PomBase single-locus phenotype annotations

Genes whose perturbation gives this phenotype (3):
- erf2 (palmitoyltransferase Erf2): erf2delta (deletion, Western blot assay) PMID:23843742
- pfa5 (palmitoyltransferase Pfa5): pfa5delta (deletion, Western blot assay) PMID:23843742
- akr1 (palmitoyltransferase Akr1): akr1delta (deletion, Western blot assay) PMID:23843742

Phenotype: normal protein palmitoylation during meiosis
A cellular process phenotype in which protein palmitoylation is normal (i.e. indistinguishable from wild type) during one or both meiotic nuclear divisions. Protein palmitoylation is the addition of a palmitoyl group to a protein amino acid.
Identifier: FYPO:0002501
Synonyms: normal protein palmitoylation during meiotic nuclear division; normal protein/peptide palmitoylation during meiosis
Parent terms: is a normal protein palmitoylation
